PCDH15 (Homo sapiens): relations recorded in MSigDB transcription factor motif sets

PCDH15 has its expression controlled by MYOD1; TCF3.